Disease: DNAJB2-related Charcot-Marie-Tooth disease type 2
Species: Homo sapiens
Database: Orphanet rare diseases and associated genes
Description: A rare autosomal recessive axonal hereditary motor and sensory neuropathy characterized by adolescent or adult onset of slowly progressive muscle weakness and atrophy of the distal lower limbs progressing to involve also the upper limbs and proximal muscles, and sensory impairment. Patients present gait disturbances and loss of reflexes, at later stages loss of ambulation, dysarthria, dysphagia, facial weakness, and impairment of respiratory muscles requiring assisted ventilation.
Identifier: ORPHA:443950
Parent terms: is a Autosomal recessive axonal hereditary motor and sensory neuropathy

Associated genes (1):
- DNAJB2 (DnaJ heat shock protein family (Hsp40) member B2): disease-causing germline mutation(s), PMID:25274842
